Gene list: Norovirus Hu/GII-4/CGMH16/2007/TW major viral capsid protein (gene: VP1)
Species: Homo sapiens
Database: Enrichr library Virus-Host PPI P-HIPSTer 2020
Set type: human proteins that interact, or are predicted to interact, with a virus or viral protein
Resource: http://phipster.org/

Genes (56):
TERF1 VCAM1 ARHGEF4 CSNK2A1 YWHAB AP2A1 ENO1 YWHAG CDK2 ATM BRCA1 YWHAQ PIK3R1 IGSF8 B2M HSPA5 NPM1 ERBB2 SUMO2 YWHAZ NFKB1 TERF2 EP300 MSN SRC
STAT3 BAG3 TRIM21 YWHAE ERBB3 LGALS1 THBS1 UBC CD8A GRB2 PSMB6 STAT1 PFAS LILRB2 TARS1 LILRB1 EZR APP UBD KIR3DS1 CTNNB1 YWHAH FN1 SUMO1 ITGA4
GRK2 HLA-A SFN RELA SQSTM1 EGFR
